# BL2797 (CKLF)

Organism: Homo sapiens
Source: Harmonizome dataset NURSA Protein Complexes
Set type: protein complex
Association: protein-protein complex associations by identification of protein in complex recovered using IP-MS
Measurement: protein complex by immuno-precipitation followed by mass spectrometry

Genes (29):
- TUBB6 (tubulin beta 6 class V)
- GALNT10 (polypeptide N-acetylgalactosaminyltransferase 10)
- DDX17 (DEAD-box helicase 17)
- SHMT2 (serine hydroxymethyltransferase 2)
- SHMT1 (serine hydroxymethyltransferase 1)
- RBBP7 (RB binding protein 7, chromatin remodeling factor)
- GTF2I (general transcription factor IIi)
- RAB11FIP1 (RAB11 family interacting protein 1)
- ERP29 (endoplasmic reticulum protein 29)
- HSPA6 (heat shock protein family A (Hsp70) member 6)
- ARMC7 (armadillo repeat containing 7)
- CD300LG (CD300 molecule like family member g)
- HSPA5 (heat shock protein family A (Hsp70) member 5)
- ANKRA2 (ankyrin repeat family A member 2)
- RABGAP1 (RAB GTPase activating protein 1)
- CAT (catalase)
- TUBB2A (tubulin beta 2A class IIa)
- ZNF276 (zinc finger protein 276)
- HSPA2 (heat shock protein family A (Hsp70) member 2)
- DDX39A (DExD-box helicase 39A)
- PTPRD (protein tyrosine phosphatase receptor type D)
- RUVBL2 (RuvB like AAA ATPase 2)
- TUBB4B (tubulin beta 4B class IVb)
- GAB2 (GRB2 associated binding protein 2)
- VWF (von Willebrand factor)
- TUBB (tubulin beta class I)
- TUBA3E (tubulin alpha 3e)
- ZNF8 (zinc finger protein 8)
- FHL3 (four and a half LIM domains 3)
